Organism: Mus musculus
Source: MSigDB 2026.2.Mm, Mammalian Phenotype Ontology

Members (11):
Arhgap31 Col4a1 Fkrp Fli1 Foxc1 Glrb Hic1 Hydin Pomgnt1 Prf1 Sh3pxd2b

Gene list: MP_ABNORMAL_BRAIN_MENINGES_MORPHOLOGY
any structural anomaly in any of the membranes covering the brain, including the dura mater (external), arachnoid (middle), and pia mater (internal)
Exact source: MP:0009022
